Set: TNFRSF1B
Organism: Homo sapiens
Source: Harmonizome dataset Hub Proteins Protein-Protein Interactions
Set type: hub protein
Association: protein-hub protein associations from aggregated protein-protein interaction data
Measurement: association by data aggregation
tumor necrosis factor receptor superfamily, member 1B. The protein encoded by this gene is a member of the TNF-receptor superfamily. This protein and TNF-receptor 1 form a heterocomplex that mediates the recruitment of two anti-apoptotic proteins, c-IAP1 and c-IAP2, which possess E3 ubiquitin ligase activity. The function of IAPs in TNF-receptor signalling is unknown, however, c-IAP1 is thought to potentiate TNF-induced apoptosis by the ubiquitination and degradation of TNF-receptor-associated factor 2, which mediates anti-apoptotic signals. Knockout studies in mice also suggest a role of this protein in protecting neurons from apoptosis by stimulating antioxidative pathways. [provided by RefSeq, Jul 2008] (NCBI Entrez Gene Database, 7133)
Link: http://www.ncbi.nlm.nih.gov/gene/7133

Genes (119):
CAV1, SLC1A5, CDK1, GBF1, ACTG1, HACD3, DDB1, BIRC2, TRAF2, TDP2, RPS27A, ATP1A1, RPS3, VIM, RPS14, IRS4, KCTD12, EMC2, PKN1, MYO6, SSR4, CSNK1A1, TUBA3D, TANK, UBC,
SLC25A6, BMX, PFKP, TRIM37, RPL23, KRT8, LTA, UBB, HNRNPU, MYLK2, SLC25A3, HSPA5, ATP2A2, PHGDH, XPO5, RCN2, HSPA6, RPS18, STAT1, ATAD3A, TUFM, RPL38, FANCD2, POTEKP, SEC61A1,
HNRNPC, AIFM1, DDOST, GCN1, HSPA1L, TRAF3, CALM1, SLC25A11, MAD2L1, CDIPT, HSPA9, CSE1L, RPS27, MON2, TRAF5, CLTC, TUBB2B, TRAF1, FLNA, XPO1, MAPK8, HIVEP3, RPS27L, SLC1A3, TUBB,
C1QBP, TIMM50, ATP2A1, GAPDH, COPB1, SLC25A4, DAXX, EPPK1, ZNG1B, DNAJA3, FANCI, TNF, HSP90B1, KRT18, CAD, MYH9, TCP1, DBT, SERPINB3, SLC25A5, HSPA8, TRIP13, ATP5F1A, XPOT, TRAIP,
DNAJA1, XPNPEP3, SLC25A1, HAX1, RPS16, MYH10, TUBA3C, TUBB4A, SMURF2, IPO8, ASB3, HEATR6, IPO7, PRKDC, TNFRSF1B, EEF1A2, MAPKAP1, BAG2, KPNB1
